Transcription factor: ZNF34 (zinc finger protein 34)
Species: Homo sapiens
Database: TransmiR v3, ChIP-seq

Level 1: binding at a predicted promoter (27):
- hsa-mir-3145
- hsa-mir-4722
- hsa-mir-193b
- hsa-mir-626
- hsa-mir-1294
- hsa-mir-365a
- hsa-mir-1291
- hsa-mir-4727
- hsa-mir-3660
- hsa-mir-4485
- hsa-mir-6796
- hsa-mir-3915
- hsa-mir-4488
- hsa-mir-5687
- hsa-mir-6851
- hsa-mir-4506
- hsa-mir-4491
- hsa-mir-12136
- hsa-mir-3928
- hsa-mir-548f-5
- hsa-mir-10396a
- hsa-mir-6736
- hsa-mir-6741
- hsa-mir-7-3
- hsa-mir-3646
- hsa-mir-3648-2
- hsa-mir-3127
